Nevus
Homo sapiens, Enrichr library GeDiPNet 2023

Set type: genes associated with a disease
Resource: http://gedipnet.bicnirrh.res.in/

Genes (34):
ACD, AKT1, ASXL2, ATP5F1D, BAP1, CDC42, CDK4, CDKN2A, CDKN2B, CHRNG, CYP26C1, H1-4, HDAC8, HRAS, MAFF, MC1R, MED25, MGMT, MITF, MTAP, MYH3, NID1, PIK3CA, PLA2G6, POT1,
PRKAR1A, PTCH1, PTEN, PTPN11, SOS1, TERF2IP, TERT, TP63, TRIM37
